Organism: Rattus norvegicus
Source: Alliance of Genome Resources disease annotations
Evidence codes: IEA electronic annotation

Associated genes (1):
- Epg5 (ectopic P-granules 5 autophagy tethering factor): implicated via orthology, IEA based on EPG5 (Hsa), Epg5 (Dme), epg5 (Dre)

Disease: Vici syndrome
A syndrome characterized by callosal agenesis, cataracts, cardiomyopathy, combined immunodeficiency and hypopigmentation. It has material basis in mutation in the EPG5 gene on chromosome 18q12.3.
Identifier: DOID:0060356
Synonyms: absent corpus callosum, cataract immunodeficiency; EPG5-RELATED CONDITION; immunodeficiency with cleft lip/palate, cataract, hypopigmentation, and absent corpus callosum; VICIS
Parent terms: is a autosomal recessive disease; is a syndrome; is a cataract; is a Agenesis of Corpus Callosum
